Set: Severe generalized recessive dystrophic epidermolysis bullosa
Species: Homo sapiens
Database: Enrichr library Rare Diseases AutoRIF Gene Lists
Set type: genes associated with a disease
Resource: https://amp.pharm.mssm.edu/geneshot/

Genes (13):
C7 CGA COL7A1 DSG1 DSG3 FN1 ITCH LAMA3 LAMB3 LAMC2 MMP1 SMAD2 TGFB1
